malic enzyme activity
Candida tropicalis MYA-3404, Gene Ontology annotations

Catalysis of the oxidative decarboxylation of malate with the concomitant production of pyruvate.

Identifier: GO:0004470
Parent terms: is a malate dehydrogenase activity
Aspect: molecular function
Evidence codes: IEA electronic annotation

Genes annotated directly (1):
- MAE1 (malate dehydrogenase (oxaloacetate-decarboxylating)): enables, IEA
